Gene list: Chronic myelomonocytic leukemia
Species: Homo sapiens
Database: Enrichr library Rare Diseases GeneRIF ARCHS4 Predictions
Set type: genes associated with a disease
Resource: https://www.ncbi.nlm.nih.gov/gene/about-generif

Genes (200):
NBEAL2 ITGAM TCIRG1 CD68 AP5B1 RAPGEF1 SBNO2 ARHGEF2 VSIR DOCK2 PBX2 WAS ARHGEF11 ELF4 MYO1G ISY1-RAB43 DENND3 EFHD2 PLEKHO2 ADAM8 AOAH FGR CCR1 TRIM25 ADGRE5
ADAR SSH2 CYBB TBXAS1 RNF19B MAPKAPK2 GMIP STAT5B BACH1 ARRB2 PARP14 RP11-488L18.4 TLR1 HTT TLR8 ARHGAP45 LILRB2 NPL STAT6 DOCK8 ZNF592 MAP3K3 ZNF710 MYH9 TNFRSF1B
ELL HCK SLC12A6 FCGR2C ARHGAP4 TRAPPC10 NCKAP1L TRIP12 WDR81 LYN SPI1 STXBP2 LGALS9 STX11 IRAK3 FOSL2 FURIN ACSL1 DDX17 IGF2R NRROS WIPF1 ADGRE2 MCL1 RIN3
TBC1D2B MAN2B1 NFAM1 THEMIS2 BCL3 ITGAX OGFR SMCR8 N4BP1 CCR5 GNAI2 PTPN6 RPS6KA1 PLCB2 SP1 DNM2 TEP1 SLC15A3 TGFB1 CSF2RB C5AR1 TNFAIP2 CFP PPP1R9B DOK3
TLN1 NOD2 ARHGAP30 MSN PTAFR SMAP2 IL6R PICALM PPP6R1 CMTR1 SRRM2 C3AR1 PPP1R18 GRN GAK SIGLEC1 CTSZ LRRC25 ARHGAP31 XPO6 FMNL1 EHBP1L1 RAB35 PTPRJ CHST11
SLC6A6 DENND4B CSK MYO9B VASP CYTH4 MED13L RASSF2 STAT5A RELT PREX1 STK40 ARHGAP27 MGAT1 APOBR LITAF TLR2 PTPRE TLR4 ALOX5 CYTH1 NCF2 DENND5A OSCAR NFKB2
IL17RA TMEM127 SH3BP1 TYMP PIK3AP1 SIRPA FCGRT SIGLEC9 LILRB3 PPM1M ACTR2 CD4 SUPT6H GRK2 PARVG OGFRL1 KDM2A RNF169 NCF4 FBRS IL10RA PILRA UNC93B1 HK3 NADK
PLXND1 MYO1F ADCY7 LAPTM5 PSAP CHST15 TYK2 PIK3R5 LCP1 MPEG1 PRKCD PLEKHO1 AMPD3 ACIN1 PFKFB3 TGOLN2 KLF13 HCLS1 KDM5C CTSS SUN2 ARAP1 TNIP1 KHNYN EMILIN2
